fucose transmembrane transport
Bos taurus, Gene Ontology annotations

The process in which fucose is transported across a lipid bilayer, from one side of a membrane to the other. Fucose is 6-deoxygalactose and has two enantiomers, D-fucose and L-fucose.

Identifier: GO:0015756
Parent terms: is a hexose transmembrane transport
Aspect: biological process
Evidence codes: IEA electronic annotation

Genes annotated directly (1):
- SLC2A1 (solute carrier family 2 member 1): involved in, IEA
